Transcription factor: NPAS4 (neuronal PAS domain protein 4)
Species: Homo sapiens
Database: ChEA3 tissue library, ovary
Content: genes co-expressed with the factor in samples of this tissue

Co-expressed genes (300):
IFIT1B, CTD-2319I12.3, OR8D4, RP11-641A6.5, FNDC3CP, KRT82, KRT71, CCDC166, TRIM40, KRT73, AC064853.3, CT83, MAGEB3, RP11-339F13.2, RNASE13, RP11-775L16.1, TMEM247, IL20, OR10N1P, KRT89P, CTD-2319I12.9, KRT90P, CBLL2, METTL15P3, RP11-779O18.2,
KRT128P, IL17B, MTCO2P20, FRG2FP, XRCC6P1, CCNB1IP1P1, AC073621.2, SPINK6, IFNA2, LACTBL1, TBC1D3P6, PDLIM1P2, SEPHS2P1, TMEM235, SLC6A19, KRT85, GSC2, RP11-758I14.2, AC016831.6, RP11-451H23.2, SNRPCP1, CTNNA1P1, RP11-456N14.6, OR10S1, TULP2,
OR1E3, MTCO3P20, KRT34, RP11-342M1.6, SNX33P1, RP1-144F13.4, GTF2F2P2, IFNA11P, CLEC20A, RP11-559N14.6, RP11-1K3.1, XXBAC-BPG111L9.11, KRT77, MTCO1P20, AK3P4, MC5R, TRIM10, RP1-172B20.6, OR10AH1P, RP11-641A6.8, CSHL1, HAUS6P2, RP11-94D20.1, RP11-20B24.3, KRT43P,
IFNA22P, DNAI2, RP11-332P22.2, IGLL4P, RP11-564A8.8, CTC-295J13.3, AC016831.5, DNAJB3P, AC004231.7, GLP2R, RP4-680D5.4, SPPL2C, ZNF861P, RP11-178C3.1, KRT17, KRT86, TSEN15P1, BTF3P7, IFNA13, GPR62, KRT76, YBX1P5, CABP2, AP006288.1, SNAPC5P1,
KRT127P, IFNA12P, CGA, KB-1042C11.1, KRT3, CEACAMP3, SLC25A20P1, ZSCAN10, BEST2, RP11-226F19.1, IMMP1LP2, MMD2, AC114814.2, TFAMP1, SPDYE19P, ALPK2, CT62, RP11-462B18.3, OR5S1P, AC026954.6, KRT75, PLSCR2, RP11-153F5.2, CIR1P3, OTUD1,
PPP1R10P1, IFNA8, TBC1D3P1, KRT125P, OR7C2, PCSK9, SSTR1, OSBPL5, OR8F1P, GSG1L2, AC008746.10, PAGE1, KRT31, OR10G4, C10orf90, KLF1, GAPDHP48, RP11-248E9.7, UBQLN1P1, RP11-278L15.3, ADAM5, GH2, PLB1, RP4-791C19.1, TMPOP1,
COX4I1P1, CD274, IFNA5, RFPL4B, KRTAP10-10, KRT18P17, RP11-156P1.2, AC140725.8, SUPT20HL1, RP11-697E2.6, RP11-203F10.1, OR5M14P, FGFR3P1, MAGEB2, SYCN, COX6CP18, GALNT2, CYP4F10P, AOC2, CTC-479C5.6, SSU72P6, RP1-102E24.9, CCDC15, RP11-431K24.2, RP11-3K24.3,
CD55, DDX18P6, CTAG2, RPL7AP3, SSU72L5, SH2D2A, RP11-758I14.3, MT4, TBC1D3P5, DCAF13P2, IL17F, ADGRA1, MAGEA3, RP11-959F10.5, NIP7P1, CHRNA10, RGS2, SALL4P1, CTD-2516K3.3, EPHA2, CYP2G1P, MAGEA6, SSU72L2, KRT78, LL22NC03-80A10.11,
CYP2G2P, CSAG4, EQTN, AC016831.3, VN2R9P, KRTAP10-7, TAS2R41, RRM2P2, RPL21P13, IL20RB, NLRP9, RP11-1259L22.2, TTLL8, AL591704.9, RPS7P2, IQCF4P, IFNWP2, CSAG1, ASCL5, OR6M3P, RP11-793H13.12, KLF17, RP11-227H4.1, HMGN1P3, MAGEA1,
AP001331.1, RP3-477O4.5, DEFB123, EPGN, CTC-311G1.2, CTD-2200P10.1, RP11-1081L13.3, ALLC, RP1-273P12.1, MCTP2, ZNF90P2, BICD1P1, UQCRBP3, RP11-849F2.7, FNDC7, CKAP2P1, CALR3, TMT1AP1, NDUFA5P8, RP11-977G19.10, ABCG2, CTD-2568A17.1, KRT36, DUSP1, RCC2P8,
GPRC5D, SLCO1C1, RP11-407N17.2, BECN1P2, RP11-89B16.2, E2F6P3, COL4A6, DBIL5P, OTP, RRM1, GPR32, PHKA1, OR11M1P, AC063976.1, PRSS56, RFPL4AP3, ATP6V1E1P1, RP4-743O11.1, KRT72, SPMAP1, KRTAP12-1, OR10H1, CTB-186H2.2, CTB-52I2.3, ODF4,
SHISA7, RPS20P23, RP1-66C13.4, AF213884.1, ADAMTSL4, C20orf141, TMEM95, SOCS5P3, NKX2-3, LYZL6, SRP9P1, NANOGP6, ATP5MFP6, ZPLD1, RP11-298A10.2, RP1-32I10.11, MORF4L2P1, RP1-261G23.4, GKN1, TAC3, CRIPTOP2, HNRNPMP2, DEFB134, OR8G3, RP4-663N10.2
